Organism: Homo sapiens
Source: ChEA3 tissue library, all tissues
Content: genes co-expressed with the factor in samples of this tissue

Co-expressed genes (300):
RTN3, RTN1, MLLT11, NAP1L3, REEP1, YWHAQ, PNMA1, SARAF, FXYD6, SERINC1, TSPAN7, GSTA4, TERF2IP, BEX4, ITFG1, C18orf32, USP11, ENO2, PLVAP, CALM2, FEZ1, NGRN, ESAM, CLDN5, GNG2,
ATL1, DNM3, KLC1, APBB1, TMEM59L, GET1, PNMA2, CRMP1, BMERB1, CDH8, WASF1, STXBP1, NREP, TUBB2A, CD200, TEK, GABARAPL2, TSPYL4, RAB2A, BSCL2, NDFIP1, RFK, SCN2A, NDRG4, RAB3A,
SYT11, SCD5, CNRIP1, PFN2, STMN1, FNBP1L, SYT1, AASDHPPT, RAB1A, TMEM130, PJA1, LRRTM2, BLCAP, MAGED2, CLEC14A, RHBDD2, SCOC, HPCAL4, SLC16A14, DYNC1I1, PPP2R2B, MAP2, VSTM2A, ATP6V0E2, H3-3B,
PREPL, MAGED4B, KIFAP3, TMEM35A, GRIA2, CLASP2, NAPB, MAPK10, SULT4A1, SLC6A1, KCNC2, CTNNA2, B4GAT1, ATP6V0A1, PHYHIPL, PKIA, MAPRE2, TSPAN3, MAPRE3, ATAT1, PRKACB, LY6H, MAGED1, MOAP1, ARMCX3,
RAB6A, SKP1, DDHD2, NRCAM, PTP4A1, SNAP91, SSBP2, ATP6V1G2, SNAP25, RCAN2, ANAPC13, TUBB2B, PJA2, VAMP2, MAGEH1, KIF5A, RUSC2, MARCHF6, PNMA8A, RP11-17M15.2, CALM1, TUBA1A, EIF1B, GNAO1, BEX1,
PHACTR3, TCEAL7, JPT1, RP11-262H14.11, RHOJ, PTPN5, PAIP2, CLIP3, PSPHP1, CXADR, RUFY3, RP11-403B2.10, AMPH, INA, PPP2CA, GABRA3, NT5C3A, ATXN7L3B, WSB1, GPM6B, PGRMC1, ARNT2, C12orf76, RP11-204M4.2, EID1,
PRKCZ, PGM2L1, FAM241B, SYBU, PPP2R1A, NRXN3, MAP1LC3B, NECAP1, HSDL1, SEPTIN5, HNRNPH2, CADM2, FRMD3, DLGAP1, DPYSL5, ATP6AP1, ARMCX1, TRO, APLP1, TAGLN3, YWHAH, MAP1LC3A, NUDT11, VSNL1, NAP1L5,
XPR1, PCSK1N, DNAJC6, OLFM1, GNG3, WDR47, SGIP1, UBE2E3, GRIK2, MTSS1, NDUFA5, RTL8C, KIF1A, MRFAP1, PRRT2, C14orf132, TSPAN13, DDX11L9, MAGEL2, DLX1, FAIM2, NSG2, KIF3A, DTNA, NSG1,
CMTM5, TUBB2BP1, RAB18, PODXL2, GPRC5B, VAT1L, PAFAH1B3, RRAGB, NOVA1, SLC12A5, MAP3K7CL, PRKAR1A, ADGRB3, CNN3, KIF3C, NRXN1, CNTN1, STMN4, SLC22A17, MMD, IP6K2, CEND1, PRKAR1B, BTF3L4, ACTL6B,
CABP5, AKAP7, PRUNE1, STX1A, ZCCHC12, MAPT, PPBPP2, ST6GAL2, MTFR1L, ELOVL4, RP11-1180F24.1, CLCN4, GS1-124K5.10, BEX3, IDS, MRFAP1L1, TREML1, ATP1B2, KCNK17, TTC9B, NLGN3, ZNF555, PF4V1, MBNL2, TMOD2,
NCAM1, RP11-208G20.2, CADM3, STARD3NL, RRAGA, C11orf87, JAKMIP2, RNF11, ZNF365, AMN1, LIMS3, SERPINI1, RP11-578F21.9, TUBG2, CADM1, SEPTIN3, GABBR1, ENKUR, BEX2, MORF4L2, ZC2HC1A, UBQLN2, MPIG6B, SCGB1C2, ZNF25,
CAVIN2, SRP9, KBTBD6, SCN3B, GPRASP1, NDRG2, SEPTIN7, ATP1A3, PFKM, LANCL1, RALYL, FAM13C, PCDHB2, NAP1L2, ATCAY, TOLLIP, RP11-599B13.6, GUCY1B1, KCNQ2, GABRG2, AC007906.1, AKAP19, KCNJ9, NMNAT2, MADCAM1

Transcription factor: TSC22D1 (TSC22 domain family member 1)
